# Pde4b

Organism: Mus musculus
Source: miEAA, miRTarBase mature

microRNAs (2):
- mmu-miR-301b-3p
- mmu-miR-340-5p
